Organism: Canis lupus familiaris
Source: Gene Ontology annotations
Aspect: biological process
Further genes annotated only to more specific terms: 366
Evidence codes: IEA electronic annotation

Genes annotated directly: involved in, IEA (11):
- ADGRG1 (adhesion G protein-coupled receptor G1)
- DLL4 (delta like canonical Notch ligand 4)
- DLX5 (distal-less homeobox 5)
- EFNB2 (ephrin B2)
- FAT3 (FAT atypical cadherin 3)
- LRP6 (LDL receptor related protein 6)
- MMP2 (matrix metallopeptidase 2)
- NOTCH3 (notch receptor 3)
- PROX1 (prospero homeobox 1)
- TCAP (titin-cap)
- ZFPM1 (zinc finger protein, FOG family member 1)

GO term: anatomical structure formation involved in morphogenesis
The developmental process pertaining to the initial formation of an anatomical structure from unspecified parts. This process begins with the specific processes that contribute to the appearance of the discrete structure and ends when the structural rudiment is recognizable. An anatomical structure is any biological entity that occupies space and is distinguished from its surroundings. Anatomical structures can be macroscopic such as a carpel, or microscopic such as an acrosome.
Identifier: GO:0048646
Synonyms: formation of an anatomical structure involved in morphogenesis
Parent terms: is a developmental process; part of anatomical structure morphogenesis
Child terms with annotated genes: angiogenesis (124); formation of primary germ layer (48); somitogenesis (11); blastocyst formation (7); neural fold formation (2); lymphangiogenesis (8); heart valve formation (6); cardiac chamber formation (6); endocardial cushion formation (9); cellularization (2); retina layer formation (8); cellular component assembly involved in morphogenesis (76); notochord formation (1); neural crest formation (10); neural fold elevation formation (1); central nervous system formation (2); hindbrain formation (1); cerebellum formation (1); cranial nerve formation (7); cerebellar granular layer formation (4); cerebellar Purkinje cell layer formation (4); cerebellar cortex formation (8); layer formation in cerebral cortex (1); platelet formation (10); otolith formation (1); tube formation (33); adrenal cortex formation (1); tendon formation (1); animal organ formation (10); Spemann organizer formation (3); limb bud formation (2); endocardium formation (1); trabecula formation (5); ectodermal placode formation (3); embryonic camera-type eye formation (5); fungiform papilla formation (1); kidney rudiment formation (1); renal vesicle formation (2); primitive streak formation (2); amelogenesis (12); dentinogenesis (2); morula formation (1)
